Organism: Mus musculus
Source: MSigDB 2026.2.Mm, Reactome pathways

Members (18):
- Btg2 (BTG anti-proliferation factor 2)
- Cdc25c (cell division cycle 25C)
- Cnot1 (CCR4-NOT transcription complex, subunit 1)
- Cnot10 (CCR4-NOT transcription complex, subunit 10)
- Cnot11 (CCR4-NOT transcription complex, subunit 11)
- Cnot2 (CCR4-NOT transcription complex, subunit 2)
- Cnot3 (CCR4-NOT transcription complex, subunit 3)
- Cnot4 (CCR4-NOT transcription complex, subunit 4)
- Cnot6 (CCR4-NOT transcription complex, subunit 6)
- Cnot6l (CCR4-NOT transcription complex, subunit 6-like)
- Cnot7 (CCR4-NOT transcription complex, subunit 7)
- Cnot8 (CCR4-NOT transcription complex, subunit 8)
- Cnot9 (CCR4-NOT transcription complex, subunit 9)
- Cpap (centrosome assembly and centriole elongation protein)
- Npm1 (nucleophosmin 1)
- Plk2 (polo like kinase 2)
- Plk3 (polo like kinase 3)
- Tnks1bp1

Gene set: REACTOME_TP53_REGULATES_TRANSCRIPTION_OF_ADDITIONAL_CELL_CYCLE_GENES_WHOSE_EXACT_ROLE_IN_THE_P53_PATHWAY_REMAIN_UNCERTAIN
TP53 regulates transcription of additional cell cycle genes whose exact role in the p53 pathway remain uncertain
Exact source: R-MMU-6804115
